Term: frontometaphyseal dysplasia
Species: Homo sapiens
Database: DISEASES (Jensen lab), knowledge channel; confidence from 1 to 5
Description: An otopalatodigital syndrome spectrum disorder characterized by abnormal ossification and skeletal patterning of the axial and appendicular skeleton, facial dysmorphism, urogenital anomalies, and hearing loss.
Identifier: DOID:0111785
Synonyms: FMD
Parent terms: is a otopalatodigital syndrome spectrum disorder

Genes annotated directly (3):
- FLNA (filamin A): confidence 5, MedlinePlus
- MAP3K7 (mitogen-activated protein kinase kinase kinase 7): confidence 5, MedlinePlus
- TAB2 (TGF-beta activated kinase 1 (MAP3K7) binding protein 2): confidence 5, MedlinePlus
